Organism: Mus musculus
Source: Enrichr library TargetScan microRNA 2017
Set type: predicted targets of a microRNA
Resource: http://www.targetscan.org/

Genes (1420):
2900026A02Rik Aadac Aak1 Abat Abca2 Abca4 Dcc Abce1 Abi1 Abi2 Acad8 Acly Acot13 Acsl4 Actbl2 Actc1 Acvr1c Acvr2a Adam19 Adam22 Adam28 Adamts5 Adamts6 Adamtsl1 Adamtsl2
Adarb1 Adarb2 Adgrf3 Adgrf5 Adh7 Adm2 Ado Adprh Adra2b Aff2 Agfg1 Ago4 Agpat3 Ahcyl1 Ak2 Ak4 Akap5 Akap7 Akap9 Alcam Aldh3a2 Alg10 Amotl1 Anapc2 Angpt1
Ank3 Ankib1 Ankrd11 Ankrd17 Ankrd29 Ankrd34b Ankrd52 Anks1 Ano3 Anp32e Antxr2 Anxa1 Ap1g1 Ap3s2 Apba1 Apc Api5 Apold1 Apool App Appbp2 Appl1 Arap2 Arb2a Arf6
Arhgap21 Arhgap24 Arhgap29 Arhgap42 Arhgap5 Arhgef38 Arl1 Arl5a Arl5b Armc2 Arrb1 Arrdc3 Arrdc4 Asap1 Asap2 Asb1 Asph Aspn Asxl3 Atat1 Atf7ip2 Atl2 Atp1b4 Atp5pb Atrnl1
Atrx Avpr1a Avpr1b B3galt2 B3glct Bace1 Bag2 BAGE Bbip1 Bbox1 Bbs1 Bcdin3d Bdh2 Bdkrb2 Bean1 Bhlhe41 Bin3 Bivm Bloc1s6 Bmi1 Bmp3 Bmpr1b Bmpr2 Bnc2 Bnip3
Brd1 Brd8 Brms1l Brwd1 Brwd3 Bsn Btaf1 Btbd7 Btg1 Btnl9 Btrc C11ORF57 C11ORF87 C11ORF95 C15ORF32 C15ORF38-AP3S2 C15ORF41 C16ORF71 C17ORF102 C17ORF75 C18ORF54 C1d C1ORF115 C1ORF123 C1ORF216
C1ql3 C1QTNF8 C1ra C20ORF194 C2ORF71 C3ORF18 C3ORF52 C3ORF67 C5ORF24 C5ORF49 C5ORF51 C5ORF63 C6ORF201 C6ORF89 C7ORF31 C8ORF34 C8ORF82 C8ORF86 C9ORF84 Ca8 Cacna1c Cacna2d3 Cacnb4 Cacng3 Cacybp
Cadm2 Cadps2 Caln1 Camkk2 Camsap2 Cand1 Caprin1 Capza2 Cat Catip Catsper2 Cavin1 CCDC169-SOHLH2 Ccdc39 Ccdc47 Ccdc85c Ccdc88a Ccl1 Ccng1 Ccng2 Ccnt2 Ccp110 Ccser2 Cct6a Cd151
Cd200 Cd244a Cd300lb Cd300lg Cd40 Cd44 Cd47 Cd80 Cd84 Cd96 Cd99l2 Cdc27 Cdc42ep3 Cdca4 Cdh5 Cdh6 Cdip1 Cdk13 Cdk14 Cdk17 Cdk9 Cdkn1b Cdpf1 Cebpg Cerkl
Cert1 Cetn2 Cfl2 Chic1 Chml Chn1 Chordc1 Chrdl1 Chrnb2 Clcc1 Cldn18 Cldn22 Clec12b Clec16a Clec4d Clec4f Clip2 CLLU1 Cluh Clybl Cmpk2 Cmtm4 Cnga3 Cnksr2 Cnot6
Cnot6l Cnr1 Cnrip1 Cntn4 Cog3 Cog5 Col11a1 Col14a1 COMMD3-BMI1 Commd8 Coro6 Cox15 Cpa2 Cpe Cpne8 Creb5 Crebrf Crk Crkl Csgalnact1 Csgalnact2 Csmd1 Csnk1g3 Csnk2a2 Cspg5
Csrnp3 Ctif Ctnnb1 Ctsc Cttnbp2nl Cul2 Cux1 Cyld CYP3A4 CYP3A7 Cyria D630045J12Rik Daam2 Dagla Dapp1 Dbt Dcaf7 Dcbld2 DCDC1 Dclre1b Dcp1a Dctn5 Ddah1 Ddi1 Ddo
Ddrgk1 Ddx60 Dennd10 Dennd6a Depdc1a Dgkh Dhx15 Dio2 Dip2b Dipk1a Dipk1c Dis3 Dixdc1 Dkk3 Dlgap2 Crp Dmp1 Dmpk Dmrta2 Dmtf1 Dnaaf19 Dnah14 Dnah8 Dnah9 Dnai4
Dnajc16 Dnajc18 Dnajc19 Dnajc5b Dnm3 Dnmbp Dnttip2 Dok5 Dok6 Dot1l Dpep1 Dpysl5 Dsg1a Dsg4 Dstn Dtna Dusp16 Dusp4 Dusp9 Dynlrb1 E2f1 E2f7 Rho Ebf1 Ect2l
Edem1 Edn3 Ednrb Eef2k Efcab14 Efna3 Efr3b Egfr Ehf Eif2a Eif2s1 Eif4e1b Eif5 Elavl3 Elf2 Elk4 Ell3 Elmod1 Elovl5 Elovl7 Eme1 Eml1 Eml6 Emsy Endod1
Entpd3 Entr1 Entrep2 Entrep3 Epb41l4b Epha7 Ephb3 Epm2aip1 Erbb4 Ercc4 Ereg Ergic1 Erlin2 Esr1 Etnk1 Etv1 Etv5 Evi5l Exo5 Exoc4 Exph5 Extl3 Eya4 F13a1 F2r
Fabp4 Fam110b Fam114a1 Fam120aos Fam120c Fam124a Fam131b Fam135b Fam149a Fam169a Fam171a1 Fam204a Fam216b Fam24a Fam78a Fam8a1 Fam91a1 Farp1 Fasl Faxc Fbxl12 Fbxl17 Fbxl3 Fbxl7 Fbxo32
Fbxo4 Fcho2 Fcmr Fermt1 Fgd4 Fgf12 Fhip2a Fjx1 Fkbp4 Fktn Fli1 Flrt3 Flt1 Flt4 Fmn1 Fmn2 Fmnl3 Fmo2 Fmr1 Fn1 Fnbp1l Foxe3 Foxi1 Foxn2 Frat2
Frem2 Fry Fstl5 Fth1 Fut4 Fut9 Fxr1 Fyb1 Fzd3 Fzd7 G3bp2 Gab2 GAB4 Gabra5 Gabrb3 Gabre Gabrg1 Gal3st3 Galk2 Gcm1 Gcsam Gem Get4 Ggcx Gid4
Gimap6 Gins4 Gja3 Gk5 Glcci1 Glce Glis2 Glra3 Glrx3 Gls Gltp Glyr1 Cycs Gmnc Gna13 Gnat2 Gng11 Gng2 Golga1 Golm2 Gorab Gpc6 Gpm6a Gpr155 Gpr26
Gpr85 Gpsm3 Gpt2 Gramd2b Grem1 Gria3 Grin2a Grip2 Grm5 Grpel2 Gsk3b Gstm5 Gtf3c2 Gtf3c3 Gucy1a1 Gucy1b1 H2az1 Hace1 Hapln4 Has3 Hcar2 HCAR3 Hcfc1 Hdx Helz
Hey2 Hipk1 Hivep2 Hmga2 Hmgxb3 Hnf1b Hnf4g Hnmt Hnrnpa3 Hnrnpf Hook3 Hoxb13 Hoxc13 Hpgd Hs2st1 Hs6st1 Hs6st3 Huwe1 Hyal1 Ifi209 Ift54 Ift57 Igfbp4 Igsf3 Ikzf1
Ikzf2 Ikzf4 Il12a Il13ra1 Il18r1 Il1rn Il36rn Ildr2 Ino80d Insl6 Insr Insyn2a Ipo9 Ipp Iqcg Iqschfp Iqsec1 Irag1 Irf2bp2 Irf2bpl Irf4 Ism1 ISY1-RAB43 Itga11 Itga6
Itgb8 Iyd Jade3 Jcad Jmy Kank1 Katnbl1 Katnip Kazn Kbtbd11 Kbtbd4 Kbtbd8 Kcna3 Kcnb1 Kcnc1 Kcnc2 Kcnj13 Kcnj16 Kcnma1 Kcnmb2 Kcnn3 Kcnq3 Kcns1 Kcnv1 Kctd15
Kctd2 Kdf1 Kdm1b Kdm7a Kera Khdrbs2 KIAA0040 KIAA0355 KIAA1147 KIAA1217 KIAA1324L KIAA1522 Kif1b Kif7 Klf12 Klf16 Klf6 Klf9 Klhl1 Klhl29 Klhl3 Klhl4 Klhl42 Klhl5 Kmt2a
Lactb2 Lamc1 Lamp2 Larp4b Lca5 Lcor Lcorl Lctl Ldah Leprot Lgals8 Lgalsl Lgi3 Lhfpl2 Lhfpl3 Lhx9 Lig4 LINC00598 Lipg Lman2l Lmbr1 Lmln Lmo3 Lonrf2 Lox
Lpcat2 Lpin1 Lpo Lpp Lrat Lratd2 Lrp11 Lrp1b Lrp6 Lrrc19 Lrrc31 Lrrc55 Lrrc57 Lrrc58 Lrrc8d Lrrfip1 Lsm14b Ltn1 Lurap1l LUZP6 Lypd6 Lypd6b Lyrm2 Lyst Mab21l1
Maco1 Mageb16 Magi3 Man2a1 Map3k14 Map3k3 Map3k9 Map4k3 Map4k4 Map7d2 Map9 Mapk1 Mapk6 Mapre1 Mapre2 Marchf6 Marcksl1 Mast3 Mastl Matn2 Matr3 Mbd4 Mbd6 Mbnl3 Mcm8
Mcts1 Mdfic Mdga2 Mdm4 Med12l Med13 Med13l Med17 Mef2c Mef2d Megf10 Megf11 Megf9 Meioc Mettl16 Mettl21a Mib1 Mical2 Mical3 Mid1ip1 Mief1 Mier1 Mier3 Mims1 Mipol1
Mkln1 Mmp16 Mnt Mon2 Mpp7 Mrfap1 Mrgprx2 Mro Mrps26 Ms4a1 Ms4a4a Msantd2 Mterf2 Mtmr6 Mtor Mtpn Mtx3 Mybl1 Mylk4 Mynn Myo16 Myo6 Myorg Naa30 Naa50
Nae1 Nap1l2 Nap1l3 Napepld Nav3 Ncbp3 Ndfip1 Ndfip2 Ndn Ndufb5 Necab1 Nedd4 Nedd9 Neu1 Neurl1a Neurod4 Nf1 Nfasc Nfat5 Nfatc1 Nfib Nfkbie Nfkbil1 Nfyb Nhlrc2
Nhs Nhsl1 Nin Nkiras2 Nlrp1a Nmd3 Nmt2 Nol4 NOTCH2NL Npas3 Npat Npr3 Nr2c1 Nr3c2 Nr4a3 Nr5a2 Nrep Nrg3 Nrk Nsd1 Nsd2 Nsun2 Nsun5 Nt5c2 Ntrk3
Ntsr2 Nucks1 Nudcd3 Nudt19 Nudt21 Nufip2 Nup42 Nxf1 Nxph2 Oaz2 Ola1 Olfm3 Onecut2 Opa1 Opn5 Ormdl2 Osbpl8 Otud4 Otud7b Otulin Otx2 Ovol1 Oxct1 P2RY11 P2ry13
Pabpc1l2a Pabpc1l2b Pabpc5 Padi2 Pakap Pals1 Papolb Papolg Pag1 Parg Parm1 Parp8 Pate2 Pbx3 Pcdh11x PCDH11Y Pcdh15 Pcdh7 Pcdh8 Pcdh9 Pcdhb14 Pcgf5 Pclo Pcsk1 Pcyox1l
Pcyt2 Pdcd4 Pdcd6 Pdcl Pde12 Pde4d Pde6d Pde7b Pde8a Pdgfd Pdgfra Pdha1 Pdk3 Pdlim5 Peg3 Peli1 Perp Pex5l Pgap1 Pgp Pgr Phc3 Phf19 Phf20l1 Phf21a
Phf24 Phf6 Phip Phlpp2 Pi15 Pid1 Pigm Pigs Pik3r1 Pikfyve Pirt Pkhd1 Pla2g4e Pla2g7 Plaat5 Plag1 Plcxd3 Pld1 Plekha5 Plekha8 Plekhb2 Plekhm3 Plin1 Plk3 Plk4
Plrg1 Pls3 Plxna4 Pmpcb Podxl Pof1b Poldip3 Polh Polr1f PPAN-P2RY11 Ppara Ppef1 Ppil6 Ppm1l Ppp1r12b Ppp1r3a Ppp1r3c Ppp2r5a Ppp2r5e Prdm10 Prdm13 Prdm15 Prdm2 Prdx1 Prepl
Prickle2 Prkaa1 Prkar2b Prkd3 Prkn Rax Prmt2 Proser2 Prox1 Prpf39 Psd3 Psip1 Psmc6 Ptbp3 Ptchd1 Ptgdr Ptger3 Ptgfr Ptgs2 Ptpn14 Ptpn2 Ptpn20 Ptpn21 Ptprc Ptprt
Pwwp3b Qki Qser1 Rab11fip2 Rab11fip4 Rab14 Rab1b Rab22a Rab27b Rab31 Rab3gap2 Rab40c Rab43 Rabep2 Rad18 Rad51ap1 Rad51b Rala Ralbp1 Ralgapa1 Ralyl Ranbp2 Rap2a Rap2b Raph1
Rasal2 Rasl10a Rbak Rbbp9 Rbfox2 Rbm12 Rbm12b1 Rbm27 Rbm41 Rbm44 Rbms2 Rcan2 Rdh10 Reep1 Reep2 Reg4 Rell1 Rem1 Reps2 Rest Retreg1 Rexo4 Rfx7 Rgs13 Rgs14
Rgs5 Rhoq Rimkla Riok3 Rit1 Rmnd5a RNASEH1P1 Rnd3 Rnf125 Rnf150 RNF175 Rnf185 Rnf24 Rnf39 Rngtt Robo2 Rock1 Rora Rorc Rpa1 Rpf1 Rps24 Rps6ka3 Rps6ka4 Rps6ka5
Rrm2b Rs1 Rspo2 Rtl6 Rtn3 Runx1 Runx1t1 Rwdd4a Ryr2 Sack1a Sack1c Sacm1l Sall1 Samd12 Samd8 Samtor Satb1 Sav1 Saxo2 Saxo6 Saysd1 Sbno1 Scarb2 Schip1 Sclt1
Scml4 Scn1a Scn4a Scrn1 Sdc2 Sdhd Sdk1 Sdk2 Sec22c Sec62 Sec63 Seh1l Sele Selenoi Sema3d Sema3e Sema6d Semg1 SERPINA1 SERPINB3 Serpine1 Sertad2 Sestd1 Setbp1 Setd1b
Setd7 Sez6l Sfrp2 Sftpa1 Sftpb Sftpc Sfxn2 Sfxn3 Sgcd Sgsm2 Sgtb Sh2b3 Sh3bgrl Sh3glb1 Sh3pxd2a Shank2 Shc3 Shc4 Shisa3 Shisa6 Shmt1 Shroom4 Siae Siah3 Siglec1
Sike1 Six5 Slc10a1 Slc10a7 Slc11a1 Slc13a5 Slc16a6 Slc16a7 Slc18a1 Slc1a2 Slc25a21 Slc25a28 Slc25a48 Slc25a53 Slc26a7 Slc27a4 Slc2a1 Slc2a10 Slc2a12 Slc30a4 Slc30a7 SLC35E2B Slc36a1 Slc36a4 Slc38a2
Slc38a7 Slc39a10 Slc39a12 Slc39a14 Slc41a1 Slc46a1 Slc9a9 Slco4c1 Slitrk4 Slitrk6 Slmap Smad7 Smarca2 Smarca5 Smc1a Smc5 Smc6 Smim12 Snrpa1 Sntn Snx16 Snx19 Socs5 Sod1 Sohlh2
Xdh Sorl1 Sox4 Sox5 Sox6 Sp4 Sp6 Spag16 Spag9 Spart Spata13 Spata46 Spcs1 Spcs3 Specc1l Spesp1 Spire1 Spock1 Spopl Spred1 Spry3 Sptbn1 Sptlc1 Sptssb Sqle
Srek1 Srek1ip1 Srfbp1 Srl Srprb Srsf10 Srsf11 Srsf5 Srsf7 Ssh2 SSX2 SSX2B St18 St8sia2 St8sia4 Stag2 Stam Stard3 Stard5 Stc2 Steap1 Steap2 Steap4 Stimate Stk32b
Stk35 Stk38 Stk38l Stra6 Strn Stx3 Stx6 Sucnr1 Sugp2 Sulf1 Sun2 Suv39h2 Suz12 Sv2b Syap1 Sync Synj2bp Synm Synpo2 Sypl1 Syt2 Sytl4 Szt2 Tab3 Tada2b
Tafa1 Tagap Tango6 Tas1r1 Tatdn2 Tbc1d8b Tbx18 Tcea1 Tcf12 Tcf4 Tek Tenm1 Tent4a Tent4b Terf2 Tex15 Tex264 Tfap2a Tfcp2l1 Tfdp2 Tgfbr1 Tgfbr2 Thap12 Thbs2 Thoc2
Thsd4 Thsd7a Ticam2 Tigd5 Timcc Timm17a Tmcc3 Tmco1 TMED7-TICAM2 Tmem132b Tmem135 Tmem165 TMEM189-UBE2V1 Tmem221 Tmem242 Tmem245 Tmem263 Tmem45a Tmem47 Tmem68 Tmem74 Tmf1 Tmod2 Tmprss13 Tmtc1
Tmx1 Tmx3 Tnfaip3 Tnfrsf1a Tnfsf15 Tnks Tnpo1 Tnrc6b Tom1l2 Lcp1 Tox4 TP63 TPD52L3 Tpm3 Trappc13 Trdn Trim13 Trim2 Trim25 Trim32 Trim36 Trim68 Trim7 Trim8 Trip11 Triqk
Trmt9b Trp53inp2 Trpa1 Trpc6 Trpm7 Trub1 Tshz2 Tspan11 Tspyl1 Tsr2 Ttc33 Tvp23b TVP23C Twsg1 Tyw3 Ube2d1 Ube2d4 Ube2v1 Ube3a Ube4a Ubn2 Ubox5 Ubxn2b Ubxn7 Uchl5
Ufl1 Ugp2 Uhmk1 Unc13a Unc5c Unkl Upb1 Upf2 Usp18 Usp27x Usp30 Usp31 Usp45 Uvrag Vangl1 Vapa Vat1l Vav3 Vcl Vcp Vcpip1 Vdr Veph1 Vgll3 Vma22
Vps13c Vps13d Vps26a Vps37b Vsig1 Vti1a Wars2 Wasf1 Wdfy3 Wdr36 Wtap Xiap Xkr6 Yeats2 Yipf6 Zbtb1 Zbtb21 Zbtb37 Zbtb38 Zbtb39 Zbtb40 Zbtb41 Zbtb43 Zbtb47 Zc2hc1a
Zc3h18 Zcchc4 Zdhhc21 Zdhhc23 Zdhhc9 Zer1 Zfand1 Zfc3h1 Zfp12 Zfp148 Zfp202 Zfp276 Zfp287 Zfp354c Zfp382 Zfp418 Zfp423 Zfp488 Zfp507 Zfp516 Zfp583 Zfp629 Zfp661 Zfp704 Zfp784
Zfx ZFY Zfyve26 Zik1 Zkscan2 Zmat4 ZNF135 ZNF292 ZNF420 ZNF449 ZNF606 ZNF671 ZNF862 Zpld1 Zranb1 Zscan26 Zswim5 Zxda Zxdc

Set: mmu-miR-3965
